# abnormally increased number of filamentous actin in the blastocoel roof

Organism: Xenopus laevis
Source: Xenbase phenotype annotations

The presence of an increased number of filamentous actin in the blastocoel roof.

Genes whose perturbation gives this phenotype (4):
- gpr4l.2.S (G protein-coupled receptor 4 like gene 2 S homeolog): mRNA injection PMID:26244992
- rhoa.S (ras homolog family member A S homeolog): mRNA injection PMID:26244992
- gpr4l.L (G protein-coupled receptor 4 like gene 1 L homeolog): mRNA injection PMID:26244992
- rhoa.L (ras homolog family member A L homeolog): mRNA injection PMID:26244992

Identifier: XPO:0103396
Synonyms: Extra filamentous actin in the blastocoel roof
